Organism: Homo sapiens
Source: ChEA3 tissue library, circulatory
Content: genes co-expressed with the factor in samples of this tissue

Co-expressed genes (300):
CARD10, GIGYF1, FCSK, RPH3AL, ARHGAP27, NBEAL2, SLC12A9, TAF1C, NEIL1, PGGHG, RHPN1, RNF166, CORO7, CDK10, PILRB, GRIPAP1, SAFB2, DGKZ, ANKRD13B, CLDN15, TEPSIN, SIPA1, HEXD, FBRSL1, SLC25A29,
COL18A1, USHBP1, TRIM47, EME2, PRKD2, TNFRSF14, AC093838.4, SPSB3, SGSM2, PATZ1, TUBGCP6, CDH24, ADCY4, ARVCF, GTPBP3, BRF1, NUDT14, HDAC10, LTB4R2, ELMO3, CCDC88C, TOP3B, CAPN10, UNC13D, EML3,
SPTBN5, CASKIN2, TAMALIN, MLLT6, EXD3, PRKAR1B, CPSF1, DPH7, SLC26A11, INPP5E, GIT1, ATG16L2, RGS12, CCNL2, SHANK3, NFATC1, ABCA3, ZNF496, ZNF205, SLC8B1, AC255361.1, AGAP3, TEN1-CDK3, MROH1, ZBTB48,
RNF44, KAT8, NINL, TCF3, ASPSCR1, LRCH4, DENND3, LYL1, MAPK12, RAB11FIP3, GRK2, TAFAZZIN, DUS1L, MAU2, NPEPL1, KMT2B, VPS37B, JAG2, AKAP8L, PKN3, MAN2C1, PWWP2B, MAP4K2, DOCK6, EGFL7,
RGL2, SHC2, HSF1, SH3TC1, SCARF1, DCST2, MAP3K11, MTA1, TMC6, PIDD1, SSBP4, ARRDC1, ALS2CL, PGS1, TFEB, TMEM255B, RECQL5, HSD17B14, ULK3, UBALD2, LIME1, SF3A2, LTB4R, DDX51, TLE2,
DENND4B, BICRA, RASIP1, GDPD3, WDR90, PLAAT3, SELENOO, HDAC7, CCDC188, KAT2A, ESAM, SH2B1, TNK2, CCDC120, RANBP10, HPCAL1, TDRD10, CHKB-CPT1B, PPP1R13L, PLCG1, KANK3, RTEL1-TNFRSF6B, HOXA4, BCAR1, GET4,
LIMD2, TNFRSF25, FHOD1, SNRNP70, UCKL1, TXNRD2, ZFTRAF1, FOXO6, SIN3B, WDR13, SYNGR2, HOXD4, RAPGEFL1, ZMIZ2, HES7, THEM6, AP1G2, TPGS1, MUTYH, VARS2, ZNF316, SH2D3C, ZNF76, TMEM94, ZNF775,
CCM2L, SAP25, ZDHHC24, SAMD10, ORAI1, RBM38, SYMPK, PACS2, FAM43A, DOK3, EGFL8, GPR162, ADGRG1, NHSL3, REXO1, AC009336.19, VSIG2, CROCC, RP13-104F24.3, PIAS4, ZNF512B, CLCN7, CTC1, GPAA1P2, HSPA12B,
RP4-583P15.15, OSBP2, DTNB, STAP2, HOXB3, OVGP1, SNAPC4, HES4, CCDC85B, ANAPC2, PDGFB, TRIM65, MICALL2, WSCD1, ZNF358, NAPRT, TSC2, REPIN1, HDAC6, CMIP, CRACR2B, RAPGEF3, PELP1, FAAP100, RGS19,
TMEM86B, CHFR, LCAT, GALE, ATXN2L, ZNF692, ARHGEF15, TM7SF2, SLC9A5, KMT5C, CH507-9B2.1, GSDMD, RNF208, EHMT1, EPHA2, ABHD17A, UAP1L1, XRCC3, TOR2A, PLXNB3, NOP53, MAPK8IP3, SEMA6B, DEAF1, ZNF524,
MED15, JUP, SLC4A11, HID1, BMF, LMNTD2, ARHGEF1, STAB1, HIP1R, RP11-793H13.10, PIGQ, ZNF598, CYTH2, TBKBP1, ABCA7, ZNF444, NOTCH4, AP5Z1, RALGDS, CDK9, CRIP2, ARHGAP4, INKA1, MVB12B, EDC4,
BBC3, NISCH, PPP1R37, PRICKLE3, FOXK2, BRAT1, INPP5D, REC8, SLC16A5, SLC23A3, SNORC, ZBTB17, ZDHHC14, DBNDD1, KIFC2, CAND2, CTU1, HOXA6, COL27A1, ANO9, PNPLA6, TSPAN11, IL4I1, MTMR9LP, LENG8

Transcription factor: ZNF276 (zinc finger protein 276)
